Organism: Mus musculus
Source: miEAA, miRTarBase mature

microRNAs (4):
mmu-miR-30e-5p mmu-miR-15a-5p mmu-miR-9-5p mmu-miR-149-5p

microRNA set: Tspan7
